decreased telomere tethering at nuclear periphery during vegetative growth
Schizosaccharomyces pombe, PomBase single-locus phenotype annotations

A cellular process phenotype observed in the vegetative growth phase of the life cycle in which telomere tethering at the nuclear periphery is decreased.

Identifier: FYPO:0007261
Synonyms: decreased mitotic telomere tethering at nuclear periphery during vegetative growth; decreased telomere anchoring at nuclear periphery during vegetative growth; decreased telomere tethering to NE during vegetative growth; reduced telomere tethering at nuclear periphery during vegetative growth
Parent terms: is a abnormal telomere tethering at nuclear periphery during vegetative growth

Genes whose perturbation gives this phenotype (1):
- pku80 (Ku domain protein Pku80): pku80delta (deletion, microscopy) PMID:23084836
